Set: UDP metabolic process (GO:0046048)
Species: Caenorhabditis elegans
Database: WormEnrichr library GO Biological Process AutoRIF
Set type: genes linked to the term through PubMed papers that mention both

Genes (91):
ahr-1, algn-8, apy-1, atf-6, bre-2, bre-3, bre-4, bre-5, C36A4.4, C38H2.2, cbd-1, cgt-1, cgt-2, cgt-3, chs-1, cyp-13A12, cyp-25A1, cyp-33C8, daf-16, daf-2, dpy-6, egg-1, egg-2, egg-3, gale-1,
gfat-1, gfat-2, glc-1, gld-1, glf-1, gly-12, gly-13, gly-14, gly-2, gly-3, gly-4, gly-5, gly-6, gly-7, gly-8, gly-9, gna-2, hif-1, hst-3.2, hyl-2, K07C5.2, lec-4, lec-8, let-268, lon-2,
mbk-2, mdt-15, mig-23, nhr-176, nhr-8, nhx-2, nstp-4, nstp-5, ntp-1, oga-1, ogt-1, pept-1, pyr-1, rib-1, rib-2, rrf-1, sdn-1, skn-1, snap-29, sod-5, spe-11, sqv-1, sqv-2, sqv-3, sqv-4,
sqv-6, sqv-7, sqv-8, srf-3, tps-2, tre-1, tre-2, uda-1, uggt-1, uggt-2, ugt-18, ugt-19, ugt-29, ugt-41, ugt-63, unc-52
